Gene set: activating transcription factor binding (GO:0033613)
Species: Drosophila melanogaster
Database: FlyEnrichr library GO Molecular Function 2018
Set type: genes annotated to a Gene Ontology molecular function

Genes (17):
- Rbf (Retinoblastoma-family protein)
- ush (u-shaped)
- exd (extradenticle)
- bs (blistered)
- Mrtf (Myocardin-related transcription factor)
- crc (cryptocephal)
- Taf12 (TBP-associated factor 12)
- Taf6 (TBP-associated factor 6)
- shn (schnurri)
- tup (tailup)
- Dfd (Deformed)
- Mad (Mothers against dpp)
- Chi (Chip)
- mia (meiosis I arrest)
- Rbf2 (Retinoblastoma-family protein 2)
- MED17 (Mediator complex subunit 17)
- Scr (Sex combs reduced)
